neuron projection development
Danio rerio, Gene Ontology annotations

The process whose specific outcome is the progression of a neuron projection over time, from its formation to the mature structure. A neuron projection is any process extending from a neural cell, such as axons or dendrites (collectively called neurites).

Identifier: GO:0031175
Parent terms: is a plasma membrane bounded cell projection organization; part of neuron development
Child terms with annotated genes: dendrite development (18); neuron projection regeneration (18); neuron projection morphogenesis (305); inner ear receptor cell stereocilium organization (10); dendritic spine morphogenesis (1); axon development (291); neuron projection guidance (166); neuron projection fasciculation (11)
Aspect: biological process
Further genes annotated only to more specific terms: 343
Evidence codes: IBA biological aspect of ancestor; IEA electronic annotation; IGI genetic interaction; IMP mutant phenotype; ISS sequence or structural similarity

Genes annotated directly (9):
- bicdl1 (BICD family like cargo adaptor 1): involved in, ISS
- camsap1b (calmodulin regulated spectrin associated protein 1b): involved in, IEA; ISS
- doc2a (double C2 domain alpha): acts upstream of or within, IGI with ZFIN:ZDB-MRPHLNO-091123-1, ZFIN:ZDB-MRPHLNO-240228-1 PMID:36142117
- dtnbp1a (dystrobrevin binding protein 1a): involved in, ISS; IBA
- elf3 (E74 like ETS transcription factor 3): acts upstream of or within, IMP PMID:36383615
- gdnfa (glial cell derived neurotrophic factor a): involved in, ISS; IBA
- rab13 (RAB13, member RAS oncogene family): involved in, ISS
- slc25a46 (solute carrier family 25 member 46): acts upstream of or within, IMP PMID:26168012
- tcf12 (transcription factor 12): acts upstream of or within, IMP PMID:32620954

Genes annotated directly: involved in, IBA (23):
gprin3b tnxba ptprua rapgef2a ppp1r9alb alcamb stmn3 samd14 stmn2a ppp1r9a tncb prickle1b ptprub alcama artna ca16b stmnd1 map2 gdnfb ptprz1a ppp1r9ba cdk16 ppp1r9ala

Genes annotated directly: involved in, IEA (4):
- camsap1a (calmodulin regulated spectrin associated protein 1a)
- camsap2a (calmodulin regulated spectrin associated protein family member 2a)
- camsap2b (calmodulin regulated spectrin associated protein family member 2b)
- camsap3 (calmodulin regulated spectrin associated protein family member 3)
